Ercc3 (excision repair cross-complementing rodent repair deficiency, complementation group 3)
Mus musculus, TransmiR v3, ChIP-seq

Level 1: binding at a predicted promoter (17):
- mmu-mir-5106
- mmu-mir-5627
- mmu-mir-1893
- mmu-mir-1953
- mmu-mir-12191
- mmu-mir-1946b
- mmu-mir-873b
- mmu-mir-6899
- mmu-mir-6236
- mmu-mir-5119
- mmu-mir-688
- mmu-mir-101c
- mmu-mir-5615-1
- mmu-mir-12197
- mmu-mir-342
- mmu-mir-5136
- mmu-mir-6930

Level 2: binding at a promoter supported by high-throughput data (49):
- mmu-mir-1894
- mmu-mir-1938
- mmu-mir-1949
- mmu-mir-1957a
- mmu-mir-1967
- mmu-mir-1982
- mmu-mir-207
- mmu-mir-290a
- mmu-mir-291a
- mmu-mir-291b
- mmu-mir-292a
- mmu-mir-293
- mmu-mir-294
- mmu-mir-295
- mmu-mir-3064
- mmu-mir-3091
- mmu-mir-30c-1
- mmu-mir-30e
- mmu-mir-320
- mmu-mir-3535
- mmu-mir-5122
- mmu-mir-5125
- mmu-mir-5133
- mmu-mir-677
- mmu-mir-6901
- mmu-mir-6935
- mmu-mir-6945
- mmu-mir-6951
- mmu-mir-6975
- mmu-mir-6997
- mmu-mir-7021
- mmu-mir-7045
- mmu-mir-706
- mmu-mir-7067
- mmu-mir-7079
- mmu-mir-7081
- mmu-mir-7082
- mmu-mir-709
- mmu-mir-7090
- mmu-mir-7116
- mmu-mir-7238
- mmu-mir-744
- mmu-mir-7650
- mmu-mir-7652
- mmu-mir-7661
- mmu-mir-8093
- mmu-mir-8094
- mmu-mir-8102
- mmu-mir-8114
